Organism: Homo sapiens
Source: Human Reference Atlas ASCT+B tables
Organ: placenta
References: https://doi.org/10.1016/0014-4800(90)90037-e; https://doi.org/10.1007/s00441-003-0745-x; https://doi.org/10.1038/ng.2007.6

Gene markers (4):
ACTA2, CSPG4, DES, PDGFRB

Cell type: pericyte, placenta
Located in: umbilical vein; umbilical arteries; chorionic plate vessel; stem villous vessel; villous capillary; placental blood vessel
